GO term: positive regulation of cell cycle process
Species: Sus scrofa
Database: Gene Ontology annotations
Description: Any process that increases the rate, frequency or extent of a cellular process that is involved in the progression of biochemical and morphological phases and events that occur in a cell during successive cell replication or nuclear replication events.
Identifier: GO:0090068
Parent terms: is a regulation of cell cycle process; is a positive regulation of cell cycle
Regulates: positively regulates cell cycle process
Child terms with annotated genes: positive regulation of nuclear cell cycle DNA replication (6); positive regulation of centrosome duplication (3); positive regulation of cytokinesis (29); positive regulation of DNA endoreduplication (2); positive regulation of meiotic nuclear division (5); positive regulation of mitotic nuclear division (27); positive regulation of sister chromatid cohesion (8); positive regulation of centriole replication (10); positive regulation of mitotic centrosome separation (2); positive regulation of chromosome segregation (16); positive regulation of G0 to G1 transition (2); positive regulation of mitotic cell cycle spindle assembly checkpoint (6); positive regulation of cell cycle phase transition (61); positive regulation of meiotic cell cycle process involved in oocyte maturation (5); positive regulation of mitotic DNA damage checkpoint (1); positive regulation of mitotic nuclear envelope disassembly (1); positive regulation of chromosome separation (19); positive regulation of spindle assembly (5)
Aspect: biological process
Evidence codes: IEA electronic annotation

Genes annotated directly: involved in, IEA (4):
CEP120, NUDT16, PRMT6, RCC1

Further genes annotated to more specific terms (152):
LSM10, FBXO5, DRD3, PKN2, ROCK2, KIF14, FGF10, ARF6, RAD51AP1, CDK2, LRP5, GEN1, MBLAC1, UBXN2B, CDC73, PDGFB, RPTOR, FEN1, SIRT2, AURKA, C11orf98, CDK4, AIF1, RGCC, KIF20B,
E2F8, PKP4, RAB11FIP3, E2F7, IL1A, SASS6, SPAST, RB1, SMC6, CUL3, XRCC3, ANAPC11, ATRX, DMRT1, ANAPC5, LOC102165761, CDC16, CCDC15, CDC6, CDC25B, DYNC1H1, WNK1, INS, RAB11A, ADAMTS1,
DBF4B, EGF, BUB1, RACGAP1, PLSCR1, RHNO1, PAGR1, MAPK15, DYRK3, SLF1, SMC4, PRKAR2A, SKA3, KAT2B, EREG, BIRC5, CSPP1, PPP1R10, CCNE1, CENPV, CCNE2, DTL, NCAPG2, RAD51C, CDK1,
MTBP, CDC14B, A0A287B846, UBE2C, EXOC7, BECN1, CXCR5, MAD1L1, MAP3K20, DDX3X, SLF2, RHOA, CEP295, ZNF16, POC1B, CDC20, SSTR5, CDC25A, VPS4B, RRM1, MAP10, ANAPC7, STOX1, DYNC1LI1, CDC23,
GPSM2, LSM11, RXFP3, MASTL, STIL, EPGN, EIF4G1, SKA1, IGF2, NUMA1, NSFL1C, NUP62, TGFA, MAD2L1, CCND3, INO80, TFDP1, DBF4, STXBP4, MAD2L1BP, NSMCE2, TAS1R2, NPM1, CCND2, CDC7,
ADAM17, RAD21, NPR2, ATAD5, KMT2E, NDC80, ZNF605, CD28, PDGFRB, DDX11, CCND1, PLK1, SMC2, SACK1D, CIT, LOC110259300, GIPC1, SPAG5, AURKB, PPP1R35, STRA8, CDC25C, CPAP, CDC42, PRKCE,
EDN1, KAT5
